Organism: Homo sapiens
Source: MSigDB 2026.2.Hs, Reactome pathways

Members (102):
MYOG, DDX46, CHD2, SKIC8, H2BC9, H2BC12, H2AC20, PAF1, H2BC10, SMNDC1, H4C4, H2AC4, CDC73, SNRPG, H2BC17, H2BC6, SF3B4, SF3A3, H4C9, H4C5, H4C11, H2BC26, H2AC7, H2BC1, H2BC15,
H3C7, H4C12, SUPT16H, SSRP1, SF3B2, H3C11, H3C6, H3C3, SNRPD1, SNRPD2, SF3B1, H2BC3, H4C13, H4C14, H2AC8, H4C3, H3C13, SNRPA1, H3C15, H2AC14, DHX15, TCF4, H2BC11, CHERP, PUF60,
SF3A1, DDX42, H3-3B, H4C15, H3C10, SNRPB2, H3-3A, H2AX, H2BC14, H2BC13, H2BC7, SNRPE, SNRPB, TCF12, H2BC4, H2AB1, SNRPF, H2AJ, SF3B5, H2AC18, SF3B6, LEO1, CHD1, H4C16, H4C2,
SNRPD3, MYOD1, H2AZ2, H2BC21, H3C8, H3C14, H3C12, H3C4, H4C1, H2BC8, H2AC19, RTF1, H4C8, SF3B3, H2AC6, SF3A2, H3C1, PHF5A, H2BC5, TCF3, H2BC12L, RBM17, CTR9, U2SURP, H3C2,
SNRPN, H4C6

Gene set: REACTOME_CHD1_AND_CHD2_SUBFAMILY
CHD1 and CHD2 subfamily
Exact source: R-HSA-9943411
